Organism: Homo sapiens
Source: Harmonizome dataset GAD Gene-Disease Associations
Set type: disease
Association: gene-disease associations curated from genetic association studies
Measurement: genetic association by data aggregation from genome-wide association and other genetic association studies

Genes (7):
ERCC1 ERCC2 GSTP1 KRAS TP53 VHL XRCC1

Gene list: colorectal carcinoma
disease cluster belonging to disease group cancer (Genetic Association Database)
